# CDC42BPB (CDC42 binding protein kinase beta)

Organism: Homo sapiens
Source: KEA3, STRING.bind library
Content: physical partners from STRING

Interacting proteins (25):
A1BG-AS1, BIRC6, CASK, CDC42, DLG5, DVL1, DVL2, DVL3, FMNL1, GRID2IP, IGDCC3, KIF14, KIF16B, KIFC1, LNX1, MAGI3, PATJ, PDZD2, RAC1, RAC2, RAC3, RHOA, RHOB, RHOC, SGK3
